Relations of Homo sapiens TRPV5 in curated interaction databases, through Pathway Commons

TRPV5 interacts with ANKMY2 (BioGRID) [PMID 33961781]; ANXA2 (BioGRID/HPRD) [PMID 12660155]; ATF1 (IntAct/BioGRID) [PMID 26186194, 28514442, 33961781]; CALB1 (IntAct/HPRD) [PMID 16763551]; CIT (BioGRID) [PMID 31586073]; CREB1 (IntAct/BioGRID) [PMID 26186194, 28514442]; EWSR1 (IntAct/BioGRID/HPRD) [PMID 16189514]; GCLM (IntAct/BioGRID) [PMID 26186194, 28514442]; GFER (BioGRID) [PMID 26186194]; GPAT2 (BioGRID) [PMID 33961781]; HMGN1 (BioGRID) [PMID 26186194]; HNRNPCL1 (BioGRID) [PMID 33961781]; KIF14 (BioGRID) [PMID 31586073]; KIF20A (BioGRID) [PMID 31586073]; NUP35 (IntAct/BioGRID) [PMID 26186194, 28514442, 33961781]; PRC1 (BioGRID) [PMID 31586073]; PSPC1 (BioGRID) [PMID 26186194]; PUS1 (IntAct/BioGRID) [PMID 26186194, 28514442, 33961781]; RNF138 (IntAct/BioGRID) [PMID 26186194, 28514442, 33961781]; RPIA (IntAct/BioGRID) [PMID 26186194, 28514442]; S100A10 (BioGRID/HPRD) [PMID 12660155]; STAT3 (IntAct/BioGRID) [PMID 26186194, 28514442, 33961781]; TRMT61B (BioGRID) [PMID 26186194]; UBE3A (IntAct/BioGRID) [PMID 26186194, 28514442, 33961781]; UHRF1 (IntAct/BioGRID) [PMID 26186194, 28514442, 33961781].
TRPV5 interacts with USF2 (IntAct) [PMID 17353931]; USP15 (BioGRID) [PMID 26186194]; YY1 (IntAct/BioGRID) [PMID 26186194, 28514442, 33961781]; ZBTB33 (BioGRID) [PMID 26186194].